Organism: Bos taurus
Source: Gene Ontology annotations
Aspect: molecular function
Evidence codes: IBA biological aspect of ancestor; IEA electronic annotation; ISS sequence or structural similarity

Genes annotated directly (2):
- ENPP7: enables, IEA; IBA
- SMPD1: enables, IEA; ISS

Genes annotated directly: enables, IEA (5):
SMPD2, SMPD3, SMPD5, SMPDL3A, SMPDL3B

Shown not to apply (1):
- SMPDL3A : enables, ISS

Further genes annotated to more specific terms (1):
SMPD4

GO term: sphingomyelin phosphodiesterase activity
Catalysis of the reaction: H2O + sphingomyelin = ceramide + choline phosphate + H+.
Identifier: GO:0004767
Synonyms: sphingomyelinase activity
Parent terms: is a phosphoric diester hydrolase activity; is a sphingophospholipase activity
Child terms with annotated genes: sphingomyelin phosphodiesterase D activity (1); acid sphingomyelin phosphodiesterase activity (1); neutral sphingomyelin phosphodiesterase activity (1)
